Organism: Homo sapiens
Source: DisGeNET, all sources
Class: Sign or Symptom

Score below 0.1, mostly text-mined (13):
- MCL1 (MCL1 apoptosis regulator, BCL2 family member)
- IGFALS (insulin like growth factor binding protein acid labile subunit)
- PAFAH1B1 (platelet activating factor acetylhydrolase 1b regulatory subunit 1)
- SOD1 (superoxide dismutase 1)
- TAC1 (tachykinin precursor 1)
- YWHAE (tyrosine 3-monooxygenase/tryptophan 5-monooxygenase activation protein epsilon)
- PLA2G6 (phospholipase A2 group VI)
- ATP13A2 (ATPase cation transporting 13A2)
- SF3B1 (splicing factor 3b subunit 1)
- TET2 (tet methylcytosine dioxygenase 2)
- CLPB (ClpB family mitochondrial disaggregase)
- ASXL1 (ASXL transcriptional regulator 1)
- COPD (Pulmonary disease, chronic obstructive, severe early-onset)

Disease: Swallowing problem
UMLS: C0392678
